Set: TRNA (Cytidine) Methyltransferase Activity (GO:0016427)
Species: Homo sapiens
Database: Enrichr library GO Molecular Function 2026
Set type: genes annotated to a Gene Ontology molecular function
Resource: http://www.geneontology.org/

Genes (9):
- NSUN2 (NOP2/Sun RNA methyltransferase 2)
- METTL2B (methyltransferase 2B, tRNA N3-cytidine)
- METTL6 (methyltransferase 6, tRNA N3-cytidine)
- METTL8 (methyltransferase 8, tRNA N3-cytidine)
- NSUN6 (NOP2/Sun RNA methyltransferase 6)
- NSUN3 (NOP2/Sun RNA methyltransferase 3)
- METTL2A (methyltransferase 2A, tRNA N3-cytidine)
- TRDMT1 (tRNA aspartic acid methyltransferase 1)
- FTSJ1 (FtsJ RNA 2'-O-methyltransferase 1)
